Organism: Homo sapiens
Source: ChEA3 tissue library, lymphatic
Content: genes co-expressed with the factor in samples of this tissue

Co-expressed genes (300):
PER1, TSPYL2, RXRB, TNK1, ZNF331, FAM193B, MARCHF9, FBXW4, PBX4, DPEP2, ANKK1, HABP4, SYNGAP1, PTGER4, JUND, USP36, GDPD3, TSC22D3, CDKN1B, WNT10B, CRTC2, POU6F1, R3HDM4, ASTL, CXCR4,
WDR59, LPAR2, ACTR1B, ZFP36L2, PRDM1, NFKBIZ, PNRC1, DUSP8, KDM6B, CHKB, TRAV4, PPP1R15B, PIK3IP1, PRR14, DUSP2, ZDHHC20P1, FCHSD1, NSMCE3, SAP25, ZNF394, CSNK1D, POFUT2, CRYBG1, ANKRD13D, ZBTB4,
YPEL5, CACNA1I, NLRP1, PHF10, JUNB, RGCC, AREG, DUSP5, CEP120, CA11, TRAV5, PNMA3, SIGIRR, PFKFB3, HLA-F, VAMP2, AMY2B, HECA, ZRSR2, CALY, TAFAZZIN, FHIP2B, DUSP1, C17orf107, SLC2A3,
GABBR1, RTP5, GPRASP1, TULP2, RUNX3, NFATC2, DNAJB2, BRD2, SFI1, BTG1, KLF2, ERCC5, PBXIP1, TAGAP, CBX7, CST7, JMJD7-PLA2G4B, FAM229A, RSAD1, MOB2, EIF2B5, PITPNC1, TMEM86B, PLK3, RP11-779O18.2,
CDR2, PDZD4, ABHD17A, TERF2IP, RASA4CP, TRAV12-2, SYTL3, MCL1, IL11RA, PLA2G4B, NLRP3, LRCH4, ABTB1, AC004985.12, RASA3, RNF166, CAPS, TNFSF9, DEDD2, EEIG1, INTS15, TBX21, CHKB-CPT1B, ZNF558, MLLT6,
CHMP4BP1, EMD, TNFSF8, ORAI1, CLK1, NXF1, LMBR1L, NTN5, FNBP4, ZNF831, RNF44, SH3YL1, TRIM39, HEXIM1, VPS37B, TPT1P7, ASXL1, ZNF276, RPS9, FBXO44, MECP2, CNOT6L, DENND1C, LDLRAP1, CBX3P2,
SLC25A28, RASAL3, GGT7, CD5, LIME1, SAFB2, TENT4B, NR4A2, STAT5A, PHF11, TRAPPC14, JUN, GRM2, TOB1, RP11-641C17.2, MRNIP, MINK1, TRAV14DV4, VCPKMT, FRS3, RALGDS, ARL4C, TRAV8-6, HCG4, NFKBID,
PIGA, TMEM167B, ENO2, RPS12, RP13-93L13.1, TNFRSF14, CSNK1G2, RGS1, MT-CYB, DDB2, VILL, COLGALT2, MT-CO3, WNT1, TMEM259, UNK, CLCF1, DEF6, ENGASE, SRSF7, LUC7L, FAM89B, TRAF1, PLCH2, UBALD2,
CEP95, TRAV3, PNMA5, HEATR9, PIP4P1, ZFP36, RHOXF1, RP11-686D22.10, CAPN10, RP11-475C16.1, ATG2A, AKAP17A, CTB-50E14.5, METRNL, FOSL2, IER2, RPS27, ARHGEF1, RPL4P1, SGSM2, PCNX2, SH2D6, CTLA4, GZMM, ATXN7,
CXorf65, WASH7P, RELB, FO538757.1, TRABD2A, CRY2, PIK3R1, TTC16, TSEN54, IL10RA, CYTH1, CTD-2073O6.1, SMAP2, SIRAL2, TMC8, PATL2, PFDN5, RP11-437B10.1, CH507-42P11.8, ABC13-47488600E17.1, UBA52, ZNF266, ARRDC2, MED15, FAM187B,
ALG13, CMTM3, BEX5, CCNL2, MYBL1, ZBTB40, RPLP2, SF1, LETMD1, CDK5RAP3, TNFAIP3, DPP7, ANO9, CLDND2, GTPBP6, CD84, ZC3H7A, RP11-693N9.2, NPEPL1, HCG4P11, PPP2R5C, NPHP3, CROCCP1, CDRT4, RP11-274B21.4,
TP53I13, AGER, RING1, STX16-NPEPL1, FTH1P22, CD28, BRDT, XPO6, HSPH1, MXI1, ATG4D, JOSD1, BICD1P1, CHMP1B, ZNF815P, FRAT1, TAFA1, AKAP8L, TRAV29DV5, BTN3A1, U2AF1L4, STIM2, RP11-274B21.3, RP11-408P14.1, KLF6

Transcription factor: PHF1 (PHD finger protein 1)
